# Senior-Loken syndrome

Organism: Homo sapiens
Source: Alliance of Genome Resources disease annotations
Evidence codes: IAGP association of genotype and phenotype; IEA electronic annotation

A syndrome characterized by progressive wasting of the filtering unit of the kidney (nephronophthisis), with or without medullary cystic renal disease, and progressive eye disease.

Associated genes (2):
- TMEM218 (transmembrane protein 218): implicated via orthology, IEA based on Tmem218 (Mmu)
- WDR19 (WD repeat domain 19): implicated, IAGP PMID:23683095

Further genes annotated to more specific terms (6):
- IQCB1 (IQ motif containing B1)
- NPHP4 (nephrocystin 4)
- NPHP1 (nephrocystin 1)
- SDCCAG8 (SHH signaling and ciliogenesis regulator SDCCAG8)
- IFT54 (intraflagellar transport 54)
- CEP290 (centrosomal protein 290)

Identifier: DOID:0050576
Synonyms: juvenile nephronophthisis with Leber amaurosis; renal dysplasia and retinal aplasia; renal dysplasia retinal aplasia; renal-retinal syndrome; Senior-Løken syndrome
Parent terms: is a autosomal recessive disease; is a Leber congenital amaurosis; is a syndrome; is a cystic kidney disease; is a Hereditary Optic Atrophies
Child terms with annotated genes: Senior-Loken syndrome 1 (1); Senior-Loken syndrome 4 (1); Senior-Loken syndrome 5 (1); Senior-Loken syndrome 6 (1); Senior-Loken syndrome 7 (1); Senior-Loken syndrome 8 (1); Senior-Loken syndrome 9 (1)
